# PMC7018718-41598 2020 59340 MOESM1 ESM.xlsx-Induced-10A-231-7 Overlap-Up

Organism: Homo sapiens
Source: Enrichr library Rummagene signatures
Set type: gene sets mined from supplementary tables of open-access papers
Resource: https://rummagene.com/

Labelled up (44):
ZFYVE26 AKR1C1 ZNF136 AKR1C3 DYRK1B CCNG2 PHLDA3 CABYR AMACR NUCKS1 ZSCAN5B ZNF670 SH3BGR MITF GPER1 KLHL12 ERMAP DISP1 TOR1AIP2 KLHL28 ZSCAN5C FNIP1 IP6K2 ADGRL2 CLN5
RAB33B ZSCAN5DP GOLPH3L MMAB CDRT4 HSPA4L ZSCAN5A PIR ZNF124 AKR1C2 AKR1C4 CSNK1G1 TSC1 RNASEL BRF2 CYTH3 DEDD2 H2BC11 EHHADH

Study: PMC7018718
